Conventional dendritic cell 2(cDC2), Lung
Homo sapiens, CellMarker 2.0

Papers: scRNA-seq assessment of the human lung, spleen, and esophagus tissue stability after cold preservation. Genome biology 2020 (PMID 31892341)
Tissue: Lung
Condition: normal

Marker genes (2):
- CD1C (CD1c molecule): experiment (PMID 31892341)
- CLEC10A (C-type lectin domain containing 10A): experiment (PMID 31892341)
